Term: spinal cord (part 1 of 3)
Species: Sus scrofa
Database: TISSUES (Jensen lab), experiments channel; confidence from 1 to 5
Description: The cord of nervous tissue that extends from the brain lengthwise along the back in the vertebral canal, gives off the pairs of spinal nerves, carries impulses to and from the brain, and serves as a center for initiating and coordinating many reflex acts.
Identifier: BTO:0001279
Parent terms: part of central nervous system
Aspect: BrendaTissueOBO

Genes annotated directly (1):
- GLI4 (GLI family zinc finger 4): confidence 1, Array | confidence 0, Array

Genes annotated directly: confidence 1, Array (5638):
A0A286ZW56_PIG, A0A287AG00_PIG, A0A287AP59_PIG, A0A287ATV8_PIG, A0A287AW63_PIG, A0A287AX26_PIG, A0A287B4H3_PIG, A0A287B5Q2_PIG, A0A287B6B5_PIG, A0A287B6P1_PIG, A0A5G2QDW9_PIG, A0A5G2QE41_PIG, A0A5G2QED1_PIG, A0A5G2QG23_PIG, A0A5G2QGQ9_PIG, A0A5G2QIM0_PIG, A0A5G2QK97_PIG, A0A5G2QKY7_PIG, A0A5G2QZ01_PIG, A0A5G2QZE0_PIG, A0A5G2R0J5_PIG, A0A5G2R6Z1_PIG, A0A5G2RBJ3_PIG, A0A5G2RFA1_PIG, A0A5G2RGZ8_PIG,
A0A5G2RHI4_PIG, A0A5G2RNA6_PIG, A1BG, AACS, AAMP, AAR2, AASDH, AASDHPPT, AATF, ABCA1, ABCA3, ABCA5, ABCA7, ABCA9, ABCB1, ABCB10, ABCB6, ABCC1, ABCC10, ABCC5, ABCF1, ABCF2, ABCG1, ABCG5, ABHD1,
ABHD10, ABHD11, ABHD13, ABHD14A, ABHD17C, ABHD5, ABITRAM, ABL1, ABL2, ABLIM2, ABRAXAS2, ABTB1, ABTB3, ACAD10, ACAD11, ACAD9, ACADL, ACADM, ACADS, ACADVL, ACAT1, ACBD3, ACBD5, ACE, ACE2,
ACER2, ACIN1, ACKR1, ACKR3, ACO1, ACOT13, ACOT7, ACOT8, ACOT9, ACOX3, ACP1, ACP5, ACSF2, ACSL6, ACSM5, ACSS1, ACSS2, ACTA1, ACTL6A, ACTN1, ACTR6, ACTR8, ACVR1B, ACVR2A, ACVR2B,
ACYP1, ADA, ADAM10, ADAM11, ADAM12, ADAM15, ADAM19, ADAM22, ADAM23, ADAM8, ADAM9, ADAMTS10, ADAMTS13, ADAMTS15, ADAMTS5, ADAMTS6, ADAMTSL1, ADAMTSL3, ADAMTSL4, ADAP2, ADAR, ADARB1, ADAT1, ADCK5, ADCY1,
ADCY2, ADCY6, ADCY9, ADD2, ADGB, ADGRA2, ADGRA3, ADGRB2, ADGRD1, ADGRE5, ADGRF5, ADGRG5, ADGRG6, ADGRL4, ADHFE1, ADI1, ADK, ADNP2, ADO, ADORA2A, ADORA2B, ADPGK, ADPRH, ADPRM, ADPRS,
ADRA1B, ADRA2A, ADRB1, ADSL, AEBP1, AEBP2, AFDN, AFF2, AFG1L, AFG2A, AFG2B, AFTPH, AGA, AGAP2, AGAP3, AGBL5, AGFG2, AGK, AGMO, AGO2, AGO4, AGPAT2, AGTPBP1, AHCTF1, AHCY,
AHI1, AHNAK, AHR, AHSG, AIFM1, AIFM2, AIFM3, AIG1, AK1, AK2, AK8, AKAP10, AKAP12, AKAP17B, AKAP7, AKAP9, AKIRIN2, AKR1B1, AKR7A2, AKT1S1, AKT2, ALAS1, ALDH18A1, ALDH1L1, ALDH1L2,
ALDH3A2, ALDH4A1, ALDH5A1, ALG13, ALG14, ALG2, ALG5, ALG6, ALKBH2, ALKBH4, ALKBH5, ALKBH6, ALKBH8, ALMS1, ALOX5, ALPK1, ALPL, ALS2, AMDHD2, AMELX, AMER1, AMFR, AMIGO2, AMMECR1, AMPH,
AMT, ANAPC10, ANAPC11, ANAPC13, ANAPC15, ANAPC2, ANAPC4, ANAPC5, ANAPC7, ANGEL2, ANGPT1, ANGPTL2, ANK1, ANKFN1, ANKMY2, ANKRD11, ANKRD13B, ANKRD13C, ANKRD16, ANKRD27, ANKRD29, ANKRD34C, ANKRD42, ANKRD44, ANKRD46,
ANKRD49, ANKRD50, ANKRD6, ANKRD60, ANKS1A, ANKS1B, ANKS3, ANO4, ANO6, ANP32E, ANPEP, ANTKMT, ANXA1, ANXA4, ANXA8, AOC1, AOPEP, AP1S1, AP2A1, AP2S1, AP3B2, AP3S2, AP4B1, AP4E1, AP4S1,
AP5M1, AP5S1, AP5Z1, APAF1, APBA1, APBB1, APCDD1L, APEH, APEX2, APH1B, APLF, APLN, APOA1, APOA4, APOBEC3B, APOO, APPL2, APTX, AQP5, ARAF, ARF5, ARFGEF1, ARFIP1, ARG2, ARGLU1,
ARHGAP17, ARHGAP23, ARHGAP24, ARHGAP29, ARHGAP31, ARHGAP39, ARHGAP42, ARHGAP45, ARHGAP6, ARHGDIB, ARHGEF1, ARHGEF11, ARHGEF15, ARHGEF16, ARHGEF25, ARHGEF3, ARHGEF40, ARHGEF7, ARID1B, ARID4A, ARID4B, ARID5B, ARIH2, ARK2C, ARL10,
ARL15, ARL2BP, ARL6, ARL8B, ARMC1, ARMC7, ARMC9, ARMCX2, ARMH4, ARPC1B, ARPC3, ARPC5L, ARPIN, ARRDC3, ARSB, ARSL, AS3MT, ASAH1, ASAH2, ASAP1, ASAP2, ASAP3, ASB13, ASB3, ASB7,
ASB8, ASCC1, ASF1A, ASNS, ASNSD1, ASPH, ASPHD2, ASPNAT, ASTE1, ASTN1, ASTN2, ASXL1, ASXL3, ATAD2B, ATCAY, ATF3, ATF5, ATG12, ATG13, ATG14, ATG16L1, ATG4C, ATG5, ATG9A, ATG9B,
ATIC, ATL2, ATL3, ATOH8, ATOSA, ATOSB, ATP10A, ATP10D, ATP11C, ATP13A4, ATP23, ATP2B3, ATP4B, ATP5F1E, ATP5ME, ATP5MF, ATP5MG, ATP5MK, ATP6V0A2, ATP6V0A4, ATP6V1D, ATP6V1F, ATP6V1H, ATP7A, ATP8B1,
ATP8B2, ATPAF2, ATRNL1, ATXN1L, ATXN2L, ATXN7, ATXN7L1, ATXN7L2, ATXN7L3, AURKA, AURKB, AVEN, AVPI1, AXIN2, AZI2, AZIN2, B3GALNT2, B3GALT1, B4GALNT2, B4GALT1, B4GALT3, B4GAT1, BAALC, BABAM2, BACC1,
BACE2, BACH1, BACH2, BAG1, BAG2, BAG4, BAIAP2, BAIAP2L2, BANP, BARD1, BAX, BAZ1A, BAZ2A, BBC3, BBS12, BBS4, BCAN, BCAP29, BCAP31, BCAS4, BCAT1, BCCIP, BCDIN3D, BCKDHB, BCL11A,
BCL11B, BCL2L11, BCL2L13, BCL6, BCL6B, BCL7A, BCL7B, BCL9, BCLAF3, BCOR, BCORL1, BCS1L, BDH2, BDP1, BECN1, BEND6, BET1, BEX3, BFAR, BHLHA9, BICC1, BICD1, BICD2, BICDL1, BID,
BIN3, BLM, BLMH, BLNK, BLOC1S1, BLOC1S5, BLTP1, BLTP2, BLTP3A, BLTP3B, BLVRA, BLZF1, BMERB1, BMI1, BMP1, BMP2K, BMP4, BMP5, BMP6, BMPER, BMS1, BNC2, BNIP1, BNIP2, BOC,
BOD1, BOD1L1, BOK, BOLA1, BOLA3, BORCS5, BPHL, BPIFA1, BPIFB2, BPNT1, BRCA1, BRD3, BRD7, BRI3BP, BRICD5, BRINP1, BRINP2, BRINP3, BRIX1, BRMS1L, BROX, BRPF1, BRPF3, BSDC1, BSPRY,
BST1, BTAF1, BTBD1, BTBD17, BTBD19, BTBD8, BTBD9, BTC, BTD, BTG1, BUD13, BUD23, BYSL, C10orf90, C11orf1, C11orf52, C11orf54, C11orf80, C12H17orf75, C12orf29, C12orf49, C12orf65, C12orf66, C14H12orf43, C15H2orf69,
C15orf48, C16orf58, C18orf25, C19orf12, C1GALT1, C1orf131, C1orf21, C1orf210, C1orf53, C1orf74, C1QA, C1QC, C1QL3, C1QTNF1, C1QTNF2, C1RL, C2, C20orf27, C2CD2, C2CD2L, C2CD3, C2CD5, C2orf49, C2orf72, C2orf73,
C2orf76, C2orf80, C2orf88, C3H2orf42, C3orf18, C4A, C4orf46, C5H22orf23, C5orf15, C5orf34, C6H19orf33, C6orf62, C7orf25, C7orf50, C8G, C8orf34, C8orf82, C9orf131, C9orf135, C9orf72, CA11, CA12, CA13, CA14, CA2,
CA5B, CAB39, CAB39L, CABCOCO1, CABLES1, CACNA1D, CACNA1E, CACNA1G, CACNA1I, CACNA2D1, CACNA2D2, CACNB1, CACNB2, CACNB3, CACNG2, CACNG3, CACNG5, CACNG6, CACNG8, CADM3, CALD1, CAMK1, CAMK1D, CAMK1G, CAMK2N1,
CAMKK1, CAMKK2, CAMSAP1, CAMSAP2, CAMTA2, CAPN15, CAPN3, CAPN5, CAPN7, CAPRIN2, CAPS2, CAPZA1, CARD10, CARD19, CARHSP1, CARM1, CARMIL1, CARNMT1, CARS2, CASD1, CASP10, CASP3, CASP8AP2, CASP9, CASQ1,
CASR, CASS4, CASTOR1, CASZ1, CATSPER2, CATSPERG, CAV2, CAVIN2, CAVIN3, CAVIN4, CBLN4, CBX4, CC2D1B, CC2D2A, CCAR2, CCBE1, CCDC102A, CCDC107, CCDC12, CCDC120, CCDC126, CCDC127, CCDC136, CCDC137, CCDC14,
CCDC148, CCDC170, CCDC24, CCDC33, CCDC39, CCDC47, CCDC59, CCDC60, CCDC61, CCDC66, CCDC69, CCDC71, CCDC74B, CCDC80, CCDC85A, CCDC88C, CCDC90B, CCDC93, CCDC97, CCHCR1, CCK, CCL17, CCL24, CCL4, CCL5,
CCL8, CCM2, CCN1, CCN2, CCN5, CCNB1, CCNB2, CCNC, CCNE1, CCNG2, CCNJ, CCNK, CCNQ, CCNT1, CCNYL1, CCR5, CCRL2, CCSAP, CCT6A, CCT8L2, CD1D, CD2, CD200, CD22, CD247,
CD248, CD276, CD2AP, CD2BP2, CD302, CD34, CD36, CD37, CD3D, CD3G, CD4, CD44, CD48, CD55, CD58, CD63, CD68, CD69, CD72, CD79A, CD83, CD84, CD86, CD8A, CD93,
CD99L2, CDAN1, CDC123, CDC14A, CDC25A, CDC25B, CDC26, CDC34, CDC37L1, CDC40, CDC42BPA, CDC42BPB, CDC42EP3, CDC42EP4, CDC42SE1, CDC5L, CDC7, CDCA7L, CDCP1, CDH10, CDH12, CDH2, CDH22, CDH23, CDH6,
CDH7, CDIP1, CDK11, CDK12, CDK13, CDK14, CDK15, CDK20, CDK3, CDK5R1, CDK5RAP2, CDK5RAP3, CDK6, CDK8, CDKAL1, CDKL2, CDKN2A, CDKN2AIP, CDKN2B, CDKN2C, CDPF1, CDR2L, CDS1, CDYL, CEACAM16,
CEBPA, CEBPD, CEBPG, CECR2, CELA2, CELF4, CELSR1, CELSR3, CENATAC, CENPC, CENPI, CENPK, CENPM, CENPP, CENPV, CENPW, CEP104, CEP126, CEP135, CEP164, CEP192, CEP290, CEP295, CEP350, CEP41,
CEP43, CEP63, CEP68, CEP76, CEP85L, CEP89, CEP95, CEP97, CERS5, CERS6, CERT1, CES3, CFAP20, CFAP36, CFAP58, CFAP65, CFAP70, CFAP97, CFB, CFL2, CFP, CFTR, CGNL1, CGRRF1, CH25H,
CHCHD10, CHCHD2, CHCHD3, CHCHD4, CHCHD5, CHD1, CHD1L, CHD7, CHDH, CHFR, CHGA, CHGB, CHI3L1, CHIC2, CHM, CHMP1A, CHMP2A, CHMP3, CHMP4B, CHMP6, CHN1, CHORDC1, CHPF, CHRD, CHRDL2,
CHRNA9, CHRNB1, CHST11, CHST12, CHST15, CHST2, CHSY1, CIAO1, CIAO2B, CIAPIN1, CIART, CIB1, CIBAR1, CIDEB, CIITA, CINP, CISD3, CISH, CITED1, CITED2, CITED4, CIZ1, CKM, CLASRP, CLC,
CLCA2, CLCC1, CLCF1, CLCN5, CLDN1, CLDN17, CLDN18, CLDN23, CLDN3, CLDN4, CLEC11A, CLEC14A, CLEC16A, CLEC19A, CLEC2D, CLEC3B, CLEC7A, CLIC5, CLIP1, CLIP2, CLIP4, CLK1, CLK3, CLMB, CLMN,
CLN6, CLPB, CLPTM1L, CLPX, CLSTN2, CLSTN3, CLUH, CLVS2, CMAS, CMIP, CMKLR1, CMTM6, CMTM7, CMTR1, CMTR2, CNIH3, CNKSR2, CNKSR3, CNMD, CNNM1, CNNM3, CNOT2, CNOT3, CNPPD1, CNPY2,
CNPY3, CNR1, CNRIP1, CNST, CNTLN, CNTN5, CNTN6, CNTNAP1, CNTNAP5, COA4, COBLL1, COG1, COG2, COG4, COG5, COG8, COL11A2, COL13A1, COL14A1, COL18A1, COL22A1, COL2A1, COL3A1, COL4A4, COL4A6,
COL5A2, COL8A1, COL8A2, COL9A2, COLEC10, COLGALT2, COMMD1, COMMD2, COMMD3, COMMD4, COMMD8, COMTD1, COP1, COPB2, COPS5, COPS7A, COPS8, COPS9, COPZ2, COQ10B, COQ4, COQ5, COQ6, COQ9, CORO1A,
CORO1C, CORO2A, COX10, COX15, COX17, COX18, COX5B, COX7A1, COX7A2, CPEB1, CPED1, CPNE4, CPOX, CPSF2, CPSF4, CPT1B, CPT2, CPVL, CPXM2, CRACD, CRACR2A, CRAMP1, CRAT, CRB2, CREB1,
CREB3, CREB3L4, CREBZF, CRELD1, CRHR1, CRISPLD2, CRLF3, CRNN, CROT, CRTAC1, CRTC2, CRTC3, CRY1, CRYBB3, CRYGN, CRYL1, CRYM, CRYZ, CRYZL1, CSF1, CSF2, CSF2RB, CSF3R, CSGALNACT2, CSK,
CSMD2, CSNK1G1, CSNK1G2, CSPG4, CSPG5, CSPP1, CSRNP1, CSTF2, CSTF3, CTBP2, CTCFL, CTDP1, CTDSP2, CTDSPL, CTF1, CTNNBIP1, CTNNBL1, CTPS2, CTRB2, CTRC, CTRL, CTSA, CTSC, CTSH, CTSO,
CTSS, CTSV, CTSZ, CUEDC1, CUEDC2, CUL2, CUL4B, CUL5, CUL7, CUX1, CUX2, CWC15, CWC22, CWC25, CWF19L1, CWF19L2, CWH43, CXCL10, CXCL16, CXCR4, CXorf21, CXorf38, CXXC1, CXXC5, CYB561,
CYB5A, CYB5D2, CYB5R3, CYBC1, CYC1, CYGB, CYP11A1, CYP21A1, CYP27A1, CYP2A19, CYP2D6, CYP2J34, CYP2U1, CYP39A1, CYP3A22, CYP46A1, CYP4V2, CYP7B1, CYRIA, CYRIB, CYSRT1, CYTH4, CYTL1, CZIB, DAB2IP,
DACH1, DACT1, DACT2, DAGLA, DALRD3, DAO, DAP3, DARS1, DARS2, DAZAP1, DBNL, DBP, DBT, DCAF11, DCAF12, DCAF13, DCAF17, DCAF6, DCAF8, DCAKD, DCBLD2, DCHS1, DCLRE1A, DCLRE1B, DCP1B,
DCPH1, DCPS, DCTD, DCTN2, DCTN3, DCUN1D4, DCUN1D5, DDRGK1, DDX10, DDX18, DDX20, DDX21, DDX23, DDX24, DDX28, DDX4, DDX42, DDX47, DDX50, DDX52, DDX54, DDX55, DDX56, DDX60, DECR2,
DEF8, DEK, DELE1, DENND10, DENND11, DENND1A, DENND1B, DENND2A, DENND2D, DENND4A, DENND4B, DENND4C, DENND6A, DENR, DERL3, DES, DESI2, DET1, DFFA, DGAT1, DGKA, DGKD, DGKE, DGKH, DGKQ,
DGUOK, DHDDS, DHFR, DHRS3, DHRS4, DHTKD1, DHX16, DHX29, DHX30, DHX32, DHX35, DHX36, DHX37, DHX40, DHX57, DHX58, DIABLO, DIAPH2, DIAPH3, DIO2, DIPK1B, DIPK2A, DIPK2B, DIS3L2, DISC1,
DISP2, DKK2, DLAT, DLD, DLEU7, DLGAP1, DLGAP2, DLGAP4, DLK2, DLL1, DLST, DMAC2L, DMAP1, DMPK, DMRTB1, DMTF1, DMTN, DMXL1, DNAAF8, DNAH10, DNAH12, DNAH9, DNAJA3, DNAJB12, DNAJB14,
DNAJB3, DNAJB4, DNAJC12, DNAJC13, DNAJC14, DNAJC15, DNAJC16, DNAJC17, DNAJC18, DNAJC2, DNAJC21, DNAJC27, DNAJC28, DNAJC7, DNAL1, DNASE1L1, DNHD1, DNMBP, DNMT3B, DNPEP, DNTTIP1, DNTTIP2, DOCK1, DOCK2, DOCK3,
DOCK4, DOCK7, DOK1, DOK5, DOLK, DOLPP1, DONSON, DOP1A, DOP1B, DPCD, DPEP1, DPEP2, DPF1, DPF2, DPF3, DPH5, DPM2, DPP4, DPP9, DPY19L4, DPYD, DR1, DRAM2, DRAXIN, DRC10,
DRD2, DRG1, DRP2, DSCAM, DSCAML1, DSG1, DSPP, DSTYK, DTNBP1, DTWD1, DTX1, DTX3, DTX4, DUOX2, DUSP10, DUSP12, DUSP15, DUSP16, DUSP18, DUSP19, DUSP2, DUSP28, DUSP5, DVL1, DYM,
DYNC1I2, DYNC1LI1, DYNC2H1, DYNLT3, DYRK1B, DYRK2, DYRK3, DZIP1, DZIP3, E2F3, E2F4, E2F5, E2F6, E4F1, EAPP, EBAG9, EBF1, EBNA1BP2, ECD, ECE1, ECHDC2, ECHS1, ECI2, ECM1, EDA,
EDAR, EDARADD, EDC3, EDC4, EDDM3B, EDEM2, EDNRA, EDRF1, EED, EEF1AKMT3, EEF1D, EEF1E1, EEF2, EEF2K, EEF2KMT, EEIG2, EFCAB7, EFEMP1, EFL1, EFNA1, EFNB2, EFR3B, EFS, EFTUD2, EGFL7,
EGFL8, EGFR, EGLN2, EHBP1, EHD1, EHHADH, EHMT2, EIF1AD, EIF2AK1, EIF2AK2, EIF2AK3, EIF2B1, EIF2B2, EIF2B3, EIF2B5, EIF2D, EIF2S1, EIF3A, EIF3D, EIF3E, EIF3I, EIF3M, EIF4E2, EIF4EBP1, EIF4ENIF1,
EIF5B, ELAC1, ELAPOR1, ELAPOR2, ELAVL2, ELF1, ELF2, ELF4, ELFN2, ELL, ELL2, ELMOD2, ELMOD3, ELN, ELOB, ELOVL4, ELP1, ELP2, EMC1, EMC10, EMC3, EMC8, EMC9, EMCN, EMG1,
EMILIN2, EMILIN3, EML2, EML3, EML4, EMP2, EMP3, EMX2, EN2, ENG, ENHO, ENO4, ENOSF1, ENOX2, ENPP5, ENSA, ENTPD4, ENTPD7, ENTR1, ENTREP1, ENTREP2, ENTREP3, EP300, EP400, EPB41,
EPC2, EPDR1, EPG5, EPHA5, EPHA7, EPHB2, EPHB3, EPS8, ERCC4, ERCC6, ERCC6L2, ERCC8, ERFE, ERG, ERGIC1, ERGIC3, ERH, ERI2, ERICH1, ERICH3, ERMAP, ERMARD, ERO1A, ERO1B, ESCO1,
ESF1, ESPNL, ESRRG, ESS2, ESYT1, ESYT2, ETFA, ETFB, ETFDH, ETFRF1, ETNPPL, ETS1, ETS2, ETV1, ETV3, EVI2A, EVI2B, EVI5, EVI5L, EVL, EXD2, EXD3, EXO5, EXOC5, EXOC7,
EXOSC1, EXOSC4, EXOSC6, EXOSC8, EXT1, EXTL2, EYA1, EYA2, EZH1, EZR, F10, F12, F1RF63_PIG, F1RI37_PIG, F1RIK6_PIG, F1RJS7_PIG, F1RN91_PIG, F1RNZ2_PIG, F1RW79_PIG, F1RWE6_PIG, F1RXJ3_PIG, F1RXJ8_PIG, F1RYH2_PIG, F1S4M2_PIG, F1S7L1_PIG,
F1S975_PIG, F1SCQ0_PIG, F1SF13_PIG, F5, F8, F8A1, FAABTP, FAAH, FAH, FAIM, FAM114A1, FAM114A2, FAM117A, FAM117B, FAM120A, FAM120B, FAM131B, FAM131C, FAM135A, FAM135B, FAM13A, FAM13C, FAM149A, FAM149B1, FAM161B,
FAM169A, FAM170B, FAM171A2, FAM177A1, FAM177B, FAM178B, FAM181B, FAM184B, FAM185A, FAM193A, FAM199X, FAM204A, FAM217B, FAM221B, FAM222B, FAM234A, FAM234B, FAM3A, FAM3B, FAM43A, FAM53C, FAM76A, FAM76B, FAM78A, FAM78B,
FAM81A, FAM89A, FAM8A1, FANK1, FAR2, FARP1, FASTKD4, FAXDC2, FBH1, FBLL1, FBLN1, FBLN2, FBN1, FBP1, FBRSL1, FBXL16, FBXL18, FBXL19, FBXL3, FBXL4, FBXL6, FBXO17, FBXO22, FBXO25, FBXO3,
FBXO30, FBXO31, FBXO33, FBXO39, FBXO42, FBXO7, FBXO9, FBXW8, FCGBP, FCGR2B, FCHO2, FCN1, FCN2, FCSK, FDXACB1, FECH, FEN1, FEZ2, FGD1, FGD2, FGD3, FGD5, FGD6, FGF12, FGF13,
FGF23, FGF8, FGF9, FGFR1, FGFR1OP2, FGFR3, FGG, FGGY, FGL2, FGR, FHDC1, FHIP1B, FHIP2B, FHL3, FIBIN, FICD, FIG4, FIGLA, FIGN, FJX1, FKBP14, FKBP15, FKBP3, FKBP4, FKBP5,
FLNC, FLOT2, FLRT2, FLVCR1, FLYWCH1, FMN2, FMO5, FMR1, FN3KRP, FNDC3A, FNDC3B, FNDC4, FNDC5, FOLH1B, FOLR2, FOS, FOXB1, FOXE3, FOXF2, FOXI2, FOXJ1, FOXN4, FOXO4, FOXP2, FOXP3,
FOXP4, FOXQ1, FOXRED2, FPGS, FRG1, FRMD1, FRMD3, FRMD5, FRRS1, FRRS1L, FRS3, FRZB, FSD1L, FSTL5, FTH1, FTSJ1, FUBP3, FUCA1, FUNDC1, FUOM, FURIN, FXN, FXR2, FXYD3, FXYD5,
FZD10, FZD3, FZD4, FZD5, FZD6, FZD7, G2E3, G6PC3, GAA, GABBR2, GABRA1, GABRA3, GABRB2, GAD2, GADD45B, GADD45G, GAK, GALK1, GALK2, GALM, GALNS, GALNT1, GALNT11, GALNT16, GALNT18,
GALNT5, GALNT7, GALNT9, GALP, GALR3, GALT, GANC, GAP43, GAPVD1, GAREM1, GAREM2, GARIN1A, GARIN5A, GARRE1, GARS1, GART, GAS2, GAS2L3, GAS6, GAS7, GASK1A, GATA3, GATA5, GATAD1, GATC,
GBA2, GBE1, GBP2, GC, GCC1, GCC2, GCLM, GCN1, GDAP1L1, GDAP2, GDF9, GDPD2, GDPD5, GEM, GEMIN2, GEMIN5, GET1, GFM1, GFOD1, GFRA2, GFRA4, GFUS, GGA1, GGA2, GGA3,
GGCX, GGH, GGNBP2, GGPS1, GGT5, GGTA1, GHR, GHRHR, GHSR, GID8, GIGYF1, GIGYF2, GIMAP6, GINM1, GIT1, GK, GK5, GLA, GLB1L, GLCCI1, GLCE, GLDC, GLI1, GLI2, GLIPR1,
GLIPR2, GLIS2, GLMN, GLMP, GLP1R, GLRA1, GLRB, GLRX3, GLRX5, GLYCTK, GMCL1, GMDS, GMNN, GMPPA, GMPR, GMPR2, GMPS, GNA14, GNB1L, GNB2, GNG14, GNL1, GNL2, GNL3L, GNPAT,
GNPDA2, GNRHR2, GOLGA1, GOLGA2, GOLGA3, GOLGA4, GOLGB1, GOLT1B, GON4L, GON7, GOPC, GORAB, GORASP2, GP1BB, GP2, GPAA1, GPAM, GPAT3, GPATCH1, GPATCH2, GPATCH2L, GPATCH4, GPBP1L1, GPC1, GPC3,
GPC4, GPC6, GPD1L, GPER1, GPHN, GPN1, GPR108, GPR158, GPR162, GPR173, GPR176, GPR180, GPR183, GPR19, GPR52, GPR83, GPR85, GPRASP1, GPRASP2, GPRC5C, GPRIN1, GPS2, GPSM3, GPT, GPX2,
GRAMD1A, GRAMD1C, GRAMD2A, GRAMD4, GRAP2, GRB10, GREB1L, GREM1, GRHPR, GRIA1, GRIA2, GRIA4, GRID1, GRID2, GRIFIN, GRIK2, GRIK3, GRIK4, GRIK5, GRIN2A, GRIN2B, GRIN2C, GRIN3A, GRIP1, GRIP2,
GRIPAP1, GRK4, GRK5, GRK7, GRM1, GRM3, GRN, GRP, GRTP1, GSE1, GSG1L, GSKIP, GSPT2, GSR, GSS, GSTCD, GSTK1, GSTM3, GSTO1, GSTZ1, GTF2A1, GTF2B, GTF2E2, GTF2H3, GTF2IRD1,
GTF3A, GTF3C1, GTF3C3, GTF3C4, GTF3C5, GTPBP1, GTPBP10, GTPBP2, GTPBP4, GUCA2B, GUCD1, GUCY1A1, GUCY1B1, GUCY2D, GUF1, GULP1, GYPC, GYS1, GZMB, GZMM, H1-3, H2AC12, H2AC20, H2AC21, H2AW,
H2AZ1, HACL1, HADHA, HADHB, HAMP, HAND2, HAO2, HAS1, HAT1, HAUS6, HAUS7, HAVCR1, HAVCR2, HAX1, HBS1L, HCCS, HCFC1R1, HCFC2, HCLS1, HCN3, HCST, HDAC11, HDAC2, HDAC4, HDAC5,
HDAC6, HDAC7, HDDC2, HDDC3, HEATR1, HEATR5A, HEBP1, HEBP2, HECA, HECTD3, HECTD4, HELB, HELLS, HELZ, HEMK1, HERC4, HERC6, HEXA, HEXD, HEXIM1, HEXIM2, HEY1, HEY2, HEYL, HFM1,
HHAT, HHEX, HHIPL1, HIBADH, HIBCH, HIC2, HID1, HIGD1A, HINT3, HIPK4, HIVEP1, HIVEP2, HK1, HKDC1, HLF, HLTF, HM13, HMBS, HMCES, HMG20A, HMGB1, HMGCL, HMGN3, HMGXB3, HMGXB4,
HMOX1, HMOX2, HMX1, HMX2, HMX3, HNF1A, HNF1B, HNF4A, HNMT, HNRNPAB, HNRNPD, HNRNPH3, HNRNPLL, HOMER2, HOXA2, HOXA4, HOXA5, HOXA7, HOXB2, HOXB3, HOXB4, HOXB5, HOXB6, HOXB8, HOXC13,
HOXD3, HOXD4, HOXD8, HP, HPGD, HPS1, HR, HRH1, HRH4, HS1BP3, HS2ST1, HS3ST5, HS6ST1, HS6ST2, HS6ST3, HSD11B1, HSD11B1L, HSD17B1, HSD17B10, HSD17B7, HSD3B1, HSDL1, HSDL2, HSF1, HSF2,
HSF2BP, HSPA14, HSPBAP1, HSPG2, HTR1E, HTR2A, HTT, HUS1, HVCN1, HYCC1, HYCC2, HYI, HYKK, HYOU1, HYPK, I3L7K4_PIG, I3LA07_PIG, I3LAX9_PIG, I3LFU3_PIG, I3LLG5_PIG, I3LN83_PIG, I3LND9_PIG, IAH1, IARS2, ICA1L,
ICE1, ICE2, ICMT, ID4, IER3IP1, IFFO1, IFFO2, IFI44, IFIT1, IFIT2, IFNA1, IFNAR2, IFT122, IFT172, IFT22, IFT38, IFT43, IFT54, IFT88, IGDCC4, IGF2BP1, IGF2BP2, IGF2R, IGFALS, IGFBP2,
IGFBP4, IGFBP6, IGSF21, IGSF3, IGSF9, IGSF9B, IHH, IKBIP, IKBKB, IKBKE, IKZF2, IKZF4, IKZF5, IL10RA, IL13RA1, IL17B, IL17D, IL17F, IL17RA, IL17RC, IL17RD, IL18BP, IL1A, IL1R1, IL1RAPL1,
IL1RAPL2, IL25, IL2RG, IL33, IL34, IL4R, ILDR1, ILDR2, ILF3, ILKAP, IMMP2L, IMMT, IMP4, IMPA1, INF2, ING2, ING3, ING4, INHBA, INIP, INKA2, INO80, INO80E, INPP4B, INPP5B,
INPP5D, INPP5J, INPP5K, INPPL1, INS, INSYN2A, INTS1, INTS14, INTS2, INTS4, INTS5, INTS6, INTS6L, INTS7, INTS8, INTS9, INVS, IPO11, IPO8, IPO9, IQCE, IQGAP1, IQSEC3, IRAK2, IRAK4,
IRF1, IRF2, IRF2BP1, IRF3, IRF9, IRGQ, IRS1, ISCA2, ISG20L2, ISLR, ISM2, ISOC2, ITFG2, ITGA1, ITGA2, ITGA2B, ITGA3, ITGA9, ITGAL, ITGAM, ITGB1, ITGB1BP1, ITGB2, ITGB4, ITGB5,
ITGBL1, ITIH4, ITIH5, ITM2A, ITPK1, ITPKC, ITPR3, ITPRIP, ITSN1, IVL, IVNS1ABP, IYD, JADE2, JADE3, JAG1, JAG2, JAK2, JAM2, JARID2, JCHAIN, JMJD6, JMJD8, JMY, JPH1, JPH4,
JUNB, K7GKB8_PIG, K7GNK3_PIG, K7GRN6_PIG, K7GSB8_PIG, KANSL1, KANSL2, KANSL3, KASH5, KAT14, KAT2A, KAT8, KATNA1, KATNB1, KATNIP, KAZN, KBTBD3, KBTBD7, KBTBD8, KCNA3, KCNB1, KCNC1, KCNC4, KCND3, KCNE5,
KCNG1, KCNG2, KCNG4, KCNH2, KCNIP2, KCNJ11, KCNJ16, KCNJ6, KCNJ8, KCNJ9, KCNK1, KCNK10, KCNK17, KCNMA1, KCNMB1, KCNMB3, KCNN3, KCNN4, KCNQ4, KCNQ5, KCNT2, KCP, KCTD1, KCTD10, KCTD11,
KCTD12, KCTD17, KCTD20, KCTD5, KCTD6, KCTD7, KCTD9, KDELR1, KDELR3, KDM1A, KDM1B, KDM3A, KDM4A, KDM4C, KDM5A, KDM5B, KDM7A, KDM8, KDR, KHNYN, KIAA0513, KIAA0754, KIAA0930, KIAA1549L, KIAA1671,
KIAA1958, KIAA2012, KIAA2013, KIF16B, KIF1C, KIF21B, KIF24, KIF2C, KIF3B, KIF3C, KIF7, KIFC3, KIRREL1, KIRREL3, KITLG, KIZ, KLF1, KLF4, KLF5, KLF8, KLF9, KLHDC10, KLHDC2, KLHDC4, KLHDC7B,
KLHL1, KLHL12, KLHL13, KLHL14, KLHL18, KLHL2, KLHL20, KLHL22, KLHL3, KLHL35, KLHL4, KLHL42, KLHL5, KLHL8, KLK4, KMO, KMT2B, KMT2D, KMT5A, KNDC1, KPNA5, KPNA7, KPTN, KRAS, KREMEN1,
KRT1, KRT10, KRT15, KRT222, KRT25, KRT75, KRT8, KRTCAP3, KSR1, KTI12, KTN1, KY, KYAT3, KYNU, L1CAM, L2HGDH, L3MBTL2, LACC1, LACTB2, LAMA1, LAMA3, LAMA4, LAMB1, LAMB2, LAMC3,
LAMP1, LAMP5, LAMTOR1, LAMTOR3, LAMTOR4, LANCL1, LAPTM5, LARP6, LBP, LCN2, LCORL, LCP1, LCP2, LDAH, LDB2, LDB3, LDLRAD1, LDLRAD2, LDLRAD3, LEF1, LEMD2, LEMD3, LEO1, LEPROT, LEPROTL1,
LETM1, LETM2, LFNG, LGALS3, LGALS7, LGI2, LHB-2, LHFPL1, LHFPL4, LHX2, LIAS, LIF, LIG4, LIMK2, LIMS2, LIN37, LIN52, LIN54, LIN7A, LIN7B, LINS1, LIPE, LIPG, LITAF, LLPH,
LMAN1, LMBR1, LMF2, LMNA, LMNB2, LMO4-2, LMTK1, LMTK2, LNPEP, LNPK, LNX2, LOC100124654, LOC100152206, LOC100152428, LOC100152536, LOC100152710, LOC100152940, LOC100153093, LOC100153094, LOC100153205, LOC100153240, LOC100153340, LOC100153366, LOC100153468, LOC100153598,
LOC100153719, LOC100153925, LOC100154042, LOC100154128, LOC100154179, LOC100154182, LOC100154757, LOC100154979, LOC100155138, LOC100155572, LOC100156611, LOC100156664, LOC100156766, LOC100157018, LOC100157785, LOC100157955, LOC100157987, LOC100158011, LOC100158167, LOC100510975, LOC100512174, LOC100512181, LOC100512210, LOC100512926, LOC100513346,
LOC100513362, LOC100513517, LOC100513741, LOC100513767, LOC100513863, LOC100513868, LOC100513889, LOC100514009, LOC100514282, LOC100514860, LOC100514909, LOC100514986, LOC100515534, LOC100515551, LOC100515643, LOC100515837, LOC100517649, LOC100518330, LOC100519177, LOC100519473, LOC100520042, LOC100520992, LOC100521562, LOC100521688, LOC100521877,
LOC100522080, LOC100522130, LOC100522225, LOC100522401, LOC100522569, LOC100522887, LOC100523244, LOC100523624, LOC100524144, LOC100524431, LOC100524508, LOC100524737, LOC100524855, LOC100524873, LOC100525318, LOC100525350, LOC100620521, LOC100621521, LOC100622424, LOC100622590, LOC100622780, LOC100623255, LOC100623999, LOC100624086, LOC100624109-2,
LOC100624131, LOC100624136, LOC100624149, LOC100624152, LOC100624329, LOC100625810, LOC100626318, LOC100627167, LOC100736569, LOC100736710, LOC100737113, LOC100737265, LOC100737912, LOC100738412, LOC100738642, LOC100738739, LOC100739490, LOC100739499, LOC102158088, LOC102158693, LOC102159861, LOC102164547, LOC102164650, LOC102165849, LOC102166678,
LOC102167001, LOC106504189, LOC106506400, LOC110255204, LOC110255326, LOC110255360, LOC110256581, LOC110257935, LOC110258087, LOC110258131, LOC110258620, LOC110258642, LOC110258722, LOC110258939, LOC110259001, LOC110259080, LOC110259162, LOC110261043, LOC396787, LOC641352, LONP2, LOXL4, LPCAT1, LPCAT2, LPIN1,
LPIN3, LPP, LRBA, LRCH2, LRFN3, LRIG2, LRIG3, LRP10, LRP11, LRP12, LRP2, LRP3, LRP8, LRPPRC, LRR1, LRRC1, LRRC24, LRRC27, LRRC32, LRRC3C, LRRC4, LRRC41, LRRC45, LRRC49, LRRC57,
LRRC7, LRRC73, LRRC8C, LRRFIP1, LRRFIP2, LRRK1, LRRK2, LRRN2, LRRN3, LRRN4, LRRTM3, LRRTM4, LRSAM1, LRTM2, LRWD1, LSG1, LSM14A, LSM2, LSM3, LSMEM2, LTA, LTBP1, LTBR, LTN1, LUC7L,
LXN, LY6H, LY75, LYN, LYPD1, LYPD4, LYPLA2, LYRM1, LYVE1, LZIC, LZTFL1, LZTR1, LZTS1, MACO1, MAD2L1, MAD2L1BP, MAD2L2, MADCAM1, MAFF, MAFK, MAGEB18, MAGEF1, MAGI1, MAGI3, MAGOHB,
MAIP1, MAK16, MAL2, MALT1, MAMDC4, MAML2, MAML3, MAMLD1, MAN1A1, MAN1C1, MAN2C1, MANF, MAP1LC3A, MAP2K5, MAP3K1, MAP3K12, MAP3K13, MAP3K2, MAP3K20, MAP3K21, MAP3K3, MAP3K8, MAP3K9, MAP6, MAP7D1,
MAP7D2, MAPDA, MAPK14, MAPK4, MAPK6, MAPK8, MAPK8IP3, MAPKAPK2, MAPKAPK3, MAPKBP1, MAPT, MARCHF8, MARCKS, MARK1, MARK4, MARVELD3, MASP1, MAST2, MAST4, MAT2B, MATCAP2, MATN2, MATN4, MAU2, MAZ,
MBD1, MBD6, MBIP, MBOAT7, MBTD1, MBTPS1, MCAM, MCAT, MCEE, MCF2, MCFD2, MCM3AP, MCM8, MCMBP, MCOLN2, MCRIP2, MCRS1, MCU, MCUR1, MDC1, MDFI, MDK, MDM4, MDN1, ME2,
ME3, MECOM, MED1, MED10, MED12L, MED14, MED15, MED17, MED23, MED24, MED25, MED27, MED7, MED8, MED9, MEGF11, MEGF6, MEGF8, MEIS2, MEIS3, MEMO1, MEOX1, MEOX2, MEPCE, MERTK,
MESD, MESP1, MESP2, MET, METAP1, METAP1D, METTL1, METTL21A, METTL24, METTL25, METTL25B, METTL3, METTL4, METTL6, METTL9, MEX3A, MFAP3, MFAP3L, MFN2, MFNG, MFSD11, MFSD2A, MFSD8, MGAM2, MGAT3,
MGAT4A, MGAT4C, MGAT5, MGAT5B, MGME1, MGMT, MGP, MGRN1, MGST3, MIA3, MIB2, MICAL2, MICALL1, MICALL2, MICU1, MICU3, MID1, MIEF1, MIER1, MIER3, MIF, MIGA1, MIMS2, MINAR1, MINDY3,
MINDY4, MINPP1, MIOS, MIR100, MIR105-1, MIR105-2, MIR107, MIR1224, MIR124A-2, MIR1285, MIR130B, MIR133B, MIR1343, MIR149, MIR181A-1, MIR181B-2, MIR182, MIR184, MIR185, MIR187, MIR192, MIR195, MIR196A-2, MIR205, MIR210,
MIR212, MIR214, MIR218-1, MIR224, MIR23A, MIR23B, MIR2411, MIR27A, MIR30D, MIR323, MIR324, MIR326, MIR342, MIR34A, MIR376B, MIR383, MIR411, MIR503, MIR504, MIR505, MIR652, MIR7-2, MIR874, MIR9-1, MIR935,
MIR95, MIR98, MIR99B, MIRLET7A-1, MIS18BP1, MKKS, MKNK1, MKRN1, MKRN2, MLH1, MLLT3, MLST8, MLX, MLXIP, MMD, MMD2, MMGT1, MMP14, MMP15, MMP24, MMP7, MMS19, MMS22L, MMUT, MN1,
MNAT1, MNDA, MNX1, MOB4, MOK, MON1A, MON1B, MON2, MORC3, MOSPD1, MOSPD3, MOV10, MPC2, MPDU1, MPHOSPH8, MPHOSPH9, MPI, MPLKIP, MPP2, MPPE1, MPZ, MPZL3, MRAP2, MRC2, MRE11,
MREG, MRM1, MRM3, MROH1, MROH6, MRPL1, MRPL10, MRPL12, MRPL13, MRPL14, MRPL19, MRPL20, MRPL22, MRPL28, MRPL3, MRPL35, MRPL38, MRPL39, MRPL43, MRPL45, MRPL46, MRPL47, MRPL48, MRPL50, MRPL52,
MRPL53, MRPS11, MRPS15, MRPS17, MRPS18A, MRPS18B, MRPS2, MRPS24, MRPS27, MRPS30, MRPS31, MRPS34, MRPS35, MRPS5, MRPS6, MRPS7, MRRF, MRTFA, MSANTD2, MSANTD4, MSH4, MSI1, MSI2, MSL1, MSL2,
MSRB3, MST1R, MSX1, MT1A, MTA3, MTARC1, MTARC2, MTCL3, MTCP1, MTERF1, MTERF2, MTERF3, MTF1, MTF2, MTFP1, MTFR1, MTG1, MTHFD1, MTHFD1L, MTHFD2, MTHFD2L, MTHFR, MTHFSD, MTIF2, MTM1,
MTMR1, MTMR11, MTMR14, MTMR3, MTMR4, MTMR9, MTO1, MTOR, MTPAP, MTREX, MTRR, MTX1, MVB12B, MVK, MVP, MX2, MXD1, MXD4, MYBBP1A, MYBL1, MYBL2, MYCBP2, MYCL, MYCT1, MYD88,
MYEF2, MYH1, MYH14, MYL1, MYL9, MYLIP, MYLK, MYNN, MYO16, MYO18B, MYO1G, MYOF, MYPOP, MYRIP, MYSM1, MYT1L, N4BP1, N4BP2, N4BP2L2, NAA10, NAA16, NAA30, NAA35, NAA38, NAA50,
NAAA, NAB2, NABP1, NABP2, NACAD, NACC1, NAGA, NAGK, NAGPA, NALF1, NALF2, NAMPT, NANOS1, NAPG, NARS2, NASP, NBEAL1, NBEAL2, NCALD, NCAM2, NCAPD2, NCAPD3, NCAPG2, NCBP1, NCBP2,
NCBP3, NCCRP1, NCF1, NCF4, NCK1, NCKAP1L, NCKAP5, NCKAP5L, NCKIPSD, NCL, NCMAP, NCOA4, NCOA5, NCOA7, ND6, NDE1, NDEL1, NDOR1, NDRG2, NDST2, NDST3, NDUFA1, NDUFA10, NDUFA3, NDUFA5,
NDUFA8, NDUFAB1, NDUFAF2, NDUFAF3, NDUFAF6, NDUFAF7, NDUFB1, NDUFB11, NDUFB2, NDUFB4, NDUFB5, NDUFB6, NDUFB9, NDUFS1, NDUFS5, NDUFS6, NDUFS7, NEBL, NECAP2, NECTIN1, NECTIN3, NEDD1, NEDD4, NEDD8, NEDD9,
NEK1, NEK4, NEK9, NELFB, NELL2, NEMP2, NENF, NES, NETO1, NEURL1, NEURL1B, NEURL4, NEXMIF, NFATC2, NFATC2IP, NFKB1, NFKBIA, NFKBIL1, NFKBIZ, NFRKB, NFX1, NFXL1, NFYB, NFYC, NGB,
NGEF, NGFR, NGLY1, NHEJ1, NHLH2, NHLRC2, NHS, NHSL1, NHSL2, NIBAN1, NIBAN2, NICOL1, NID2, NIM1K, NIN, NIP7, NIPBL, NIT1, NIT2, NKAP, NKAPD1, NKG7, NKIRAS1, NKX2-1, NKX2-8,
NKX3-1, NKX6-1, NLN, NLRC5, NLRP12, NLRP3, NLRP7, NMD3, NME2, NME4, NME6, NME7, NMRAL1, NMT2, NMUR1, NMUR2, NNT, NOB1, NOC3L, NOC4L, NOL12, NOL3, NOL4, NOL6, NOL8,
NOLC1, NOM1, NONO, NOP10, NOP53, NOPCHAP1, NOTCH2, NOTCH4, NOX4, NPAS2, NPAS3, NPAT, NPEPL1, NPFF, NPHP3, NPL, NPLOC4, NPR1, NPR2, NPRL3, NPSR1, NPTX1, NPTXR, NPW, NQO1,
NQO2, NR1D1, NR1D2, NR1H2, NR1I2, NR2C1, NR2C2AP, NR3C1, NR4A1, NR4A2, NR4A3, NR5A1, NR5A2, NRARP, NRBF2, NRBP1, NREP, NRF1, NRG3, NRIP1, NRIP3, NRK, NRM, NRROS, NRSN1,
NRSN2, NSD1, NSD2, NSFL1C, NSG2, NSL1, NSMCE4A, NSRP1, NSUN2, NSUN4, NSUN7, NT5DC1, NT5DC2, NT5DC3, NT5E, NT5M, NTAN1, NTN5, NTNG1, NTNG2, NTPCR, NUB1, NUBP1, NUBPL, NUCB1,
NUDC, NUDCD1, NUDCD3, NUDT13, NUDT16, NUDT17, NUDT21, NUDT5, NUP107, NUP133, NUP153, NUP155, NUP188, NUP205, NUP210, NUP42, NUP50, NUP54, NUP62, NUP85, NUP93, NUP98, NUS1, NXPE3, NXT1,
NXT2, OAF, OAS1, OASL, OAT, OAZ2, OBI1, OCIAD2, OCRL, ODAD4, ODF2L, ODR4, OFD1, OGDH, OGDHL, OGFOD1, OGFOD2, OGFOD3, OGFRL1, OGG1, OGN, OLFM3, OLFML2A, OLFML3, OMA1,
ONECUT2, OPA1, OPRK1, OPRM1, OR4K2, OR51E2, OR6V1, ORAI2, ORAI3, ORC3, ORC5, ORMDL1, ORMDL2, ORMDL3, OSBP2, OSBPL3, OSBPL6, OSCAR, OSGEPL1, OSGIN2, OSMR, OSTC, OSTF1, OSTM1, OTC,
OTOS, OTUD4, OTUD6B, OTUD7A, OTUD7B, OTULIN, OTULINL, OXCT1, OXNAD1, OXSM, P2RX5, P2RX6, P2RX7, P2RY13, P2RY14, P2RY6, P3H1, P3H3, P4HA3, P4HTM, PAAF1, PABIR2, PABPC1L, PABPC4, PABPN1L,
PACC1, PACS1, PACSIN2, PAEP, PAF1, PAFAH2, PAG1, PAH, PAICS, PAK1IP1, PAK3, PAK6, PALM2AKAP2, PALS1, PALS2, PAN2, PANK1, PANK4, PANX2, PAPOLG, PAPPA, PAPSS2, PAQR3, PAQR4, PAQR7,
PARD3B, PARD6B, PARD6G, PARL, PARN, PARP11, PARP12, PARP14, PARP16, PARP2, PARP3, PARP4, PARP8, PARVA, PARVB, PARVG, PATZ1, PAX2, PAXBP1, PBX3, PBXIP1, PCBD1, PCCA, PCDH1, PCDH17,
PCDH19, PCDH7, PCED1A, PCF11, PCGF1, PCGF2, PCGF3, PCGF5, PCGF6, PCID2, PCIF1, PCLAF, PCLO, PCM1, PCMT1, PCNA, PCNP, PCNX2, PCOLCE, PCSK2, PCSK4, PCSK5, PCSK7, PCYOX1L, PCYT1B,
PDAP1, PDCD11, PDCD1LG2, PDCD4, PDCD5, PDCD7, PDCL3, PDE10A, PDE12, PDE1A, PDE1B, PDE1C, PDE3A, PDE5A, PDE7A, PDE7B, PDE9A, PDGFA, PDGFRL, PDIA4, PDIA5, PDIK1L, PDK1, PDK2, PDK4,
PDLIM3, PDP2, PDPK1, PDPN, PDPR, PDS5B, PDSS2, PDXK, PDYN, PDZD11, PDZD7, PDZRN3, PECAM1, PEF1, PELI2, PELO, PENK, PEPD, PER1, PERM1, PERP, PEX1, PEX11A, PEX13, PEX14,
PEX2, PEX5, PEX6, PFAS, PFDN2, PFDN6, PFKFB1, PFKFB2, PFKFB4, PFKL, PGAM2, PGAM5, PGAP3, PGAP6, PGBD5, PGD, PGLYRP1, PGM1, PGM2, PGM2L1, PGM3, PGM5, PGP, PGS1, PHACTR1,
PHACTR2, PHB2, PHC1, PHC3, PHETA1, PHETA2, PHEX, PHF1, PHF10, PHF12, PHF14, PHF19, PHF2, PHF23, PHF24, PHF8, PHKA1, PHKB, PHKG2, PHLPP2, PHRF1, PHTF1, PHTF2, PHYHD1, PHYHIP,
PHYKPL, PI15, PI4KB, PIANP, PIAS3, PIAS4, PICK1, PIF1, PIGB, PIGH, PIGN, PIGO, PIGQ, PIGV, PIGZ, PIH1D1, PIK3AP1, PIK3IP1, PIK3R4, PIK3R5, PIKFYVE, PILRA, PIM1, PIN1, PINX1,
PIP4K2B, PIP4K2C, PIP5KL1, PIPOX, PIR, PITPNM2, PITPNM3, PITRM1, PITX2, PITX3, PJA1, PKD1, PKD2, PKIB, PKLR, PKNOX2, PKP1, PLA1A, PLA2G1B, PLA2G2C, PLA2G3, PLA2G6, PLAA, PLAAT3, PLAC8,
PLAC9, PLAG1, PLAGL1, PLCD1, PLCD3, PLCD4, PLCE1, PLCG1, PLCH2, PLCXD3, PLD1, PLD2, PLD4, PLD5, PLEC, PLEKHA2, PLEKHA5, PLEKHF1, PLEKHG2, PLEKHG3, PLEKHG5, PLEKHH2, PLEKHM1, PLEKHM2, PLEKHM3,
PLEKHO1, PLEKHS1, PLIN1, PLIN2, PLIN3, PLK1, PLK3, PLOD1, PLOD3, PLPBP, PLPP4, PLPP6, PLPP7, PLPPR1, PLPPR4, PLS1, PLSCR4, PLXDC1, PLXNA4, PLXNB1, PLXND1, PM20D2, PMEPA1, PMM1, PMPCB,
PMS2, PNCK, PNMA2, PNO1, PNOC, PNP, PNPLA2, PNPLA4, PNPLA8, PNPO, POC1B, POFUT1, POFUT2, POGLUT1, POGLUT3, POGZ, POLB, POLD2, POLD3, POLDIP2, POLE3, POLG, POLH, POLI, POLL,
POLR1A, POLR1D, POLR1E, POLR1F, POLR1H, POLR2H, POLR2J, POLR2M, POLR3A, POLR3B, POLR3C, POLR3D, POLR3E, POLR3F, POLR3GL, POM121C, POMT1, POMT2, POP4, POP7, POPDC2, POPDC3, POU3F4, POU6F1, POU6F2,
PPARA, PPARD, PPARG, PPAT, PPCS, PPEF1, PPFIA4, PPFIBP1, PPHLN1, PPIH, PPIL1, PPIL4, PPIP5K1, PPM1E, PPM1F, PPM1G, PPM1J, PPM1L, PPM1M, PPME1, PPP1R10, PPP1R12B, PPP1R12C, PPP1R13L, PPP1R14A
